Organism: Homo sapiens
Source: miEAA, GO Annotations indirect mature

microRNAs (472):
hsa-let-7a-3p hsa-let-7a-5p hsa-let-7b-3p hsa-let-7b-5p hsa-let-7d-5p hsa-let-7f-1-3p hsa-let-7f-2-3p hsa-miR-1-3p hsa-miR-100-5p hsa-miR-103a-3p hsa-miR-103b hsa-miR-106a-5p hsa-miR-106b-3p hsa-miR-106b-5p hsa-miR-10b-5p hsa-miR-1182 hsa-miR-1185-1-3p hsa-miR-1185-2-3p hsa-miR-1200 hsa-miR-1202 hsa-miR-1206 hsa-miR-1208 hsa-miR-122-3p hsa-miR-122-5p hsa-miR-1224-3p
hsa-miR-1226-3p hsa-miR-1227-3p hsa-miR-122b-5p hsa-miR-1234-3p hsa-miR-124-3p hsa-miR-1249-5p hsa-miR-1250-5p hsa-miR-1253 hsa-miR-1255a hsa-miR-1255b-5p hsa-miR-1279 hsa-miR-129-5p hsa-miR-1296-5p hsa-miR-1297 hsa-miR-1301-3p hsa-miR-1303 hsa-miR-1304-3p hsa-miR-1307-3p hsa-miR-130b-5p hsa-miR-1321 hsa-miR-1324 hsa-miR-142-3p hsa-miR-142-5p hsa-miR-143-3p hsa-miR-143-5p
hsa-miR-148b-3p hsa-miR-149-3p hsa-miR-149-5p hsa-miR-150-5p hsa-miR-151a-3p hsa-miR-154-3p hsa-miR-15b-5p hsa-miR-16-5p hsa-miR-17-3p hsa-miR-17-5p hsa-miR-181a-5p hsa-miR-181b-2-3p hsa-miR-181b-3p hsa-miR-181b-5p hsa-miR-181d-5p hsa-miR-1827 hsa-miR-183-5p hsa-miR-186-3p hsa-miR-186-5p hsa-miR-18a-5p hsa-miR-18b-5p hsa-miR-1910-3p hsa-miR-1915-3p hsa-miR-193b-3p hsa-miR-193b-5p
hsa-miR-194-3p hsa-miR-196a-5p hsa-miR-197-3p hsa-miR-1976 hsa-miR-199a-3p hsa-miR-199b-3p hsa-miR-203a-3p hsa-miR-204-5p hsa-miR-2052 hsa-miR-20a-5p hsa-miR-20b-5p hsa-miR-211-5p hsa-miR-2115-3p hsa-miR-216b-3p hsa-miR-218-5p hsa-miR-219a-1-3p hsa-miR-219a-5p hsa-miR-219b-5p hsa-miR-222-5p hsa-miR-2276-3p hsa-miR-23b-3p hsa-miR-24-3p hsa-miR-2467-5p hsa-miR-25-3p hsa-miR-2681-3p
hsa-miR-2682-5p hsa-miR-26a-5p hsa-miR-26b-5p hsa-miR-27a-5p hsa-miR-27b-3p hsa-miR-300 hsa-miR-302a-3p hsa-miR-302b-3p hsa-miR-302c-3p hsa-miR-302d-3p hsa-miR-302e hsa-miR-30a-5p hsa-miR-30b-5p hsa-miR-30e-5p hsa-miR-3116 hsa-miR-3129-5p hsa-miR-3135b hsa-miR-3145-3p hsa-miR-3150a-5p hsa-miR-3150b-5p hsa-miR-3157-5p hsa-miR-3159 hsa-miR-3160-3p hsa-miR-3165 hsa-miR-3167
hsa-miR-3171 hsa-miR-3174 hsa-miR-3187-3p hsa-miR-3188 hsa-miR-3194-3p hsa-miR-3194-5p hsa-miR-3199 hsa-miR-32-3p hsa-miR-3202 hsa-miR-320a-3p hsa-miR-324-3p hsa-miR-331-3p hsa-miR-335-3p hsa-miR-339-5p hsa-miR-340-5p hsa-miR-342-3p hsa-miR-345-5p hsa-miR-34a-5p hsa-miR-34b-5p hsa-miR-3605-5p hsa-miR-3606-3p hsa-miR-3609 hsa-miR-361-5p hsa-miR-3613-3p hsa-miR-3615
hsa-miR-3620-3p hsa-miR-3622a-5p hsa-miR-3652 hsa-miR-365a-5p hsa-miR-365b-5p hsa-miR-3664-5p hsa-miR-3665 hsa-miR-3667-3p hsa-miR-3668 hsa-miR-3689d hsa-miR-371a-5p hsa-miR-371b-5p hsa-miR-372-3p hsa-miR-372-5p hsa-miR-373-3p hsa-miR-373-5p hsa-miR-377-5p hsa-miR-381-3p hsa-miR-3907 hsa-miR-3924 hsa-miR-3925-3p hsa-miR-3934-3p hsa-miR-3937 hsa-miR-3972 hsa-miR-3975
hsa-miR-411-5p hsa-miR-412-3p hsa-miR-421 hsa-miR-4252 hsa-miR-4264 hsa-miR-4267 hsa-miR-4269 hsa-miR-4271 hsa-miR-4279 hsa-miR-4284 hsa-miR-4290 hsa-miR-4299 hsa-miR-4316 hsa-miR-4324 hsa-miR-4420 hsa-miR-4422 hsa-miR-4423-5p hsa-miR-4428 hsa-miR-4430 hsa-miR-4435 hsa-miR-4438 hsa-miR-4445-5p hsa-miR-4446-5p hsa-miR-4464 hsa-miR-4465
hsa-miR-4474-5p hsa-miR-4477a hsa-miR-4480 hsa-miR-4486 hsa-miR-4487 hsa-miR-4490 hsa-miR-4493 hsa-miR-449c-5p hsa-miR-4510 hsa-miR-451b hsa-miR-452-3p hsa-miR-452-5p hsa-miR-4524b-3p hsa-miR-4528 hsa-miR-4534 hsa-miR-455-3p hsa-miR-455-5p hsa-miR-4635 hsa-miR-4638-5p hsa-miR-4639-3p hsa-miR-4649-3p hsa-miR-4649-5p hsa-miR-4653-3p hsa-miR-4654 hsa-miR-4659a-5p
hsa-miR-4659b-5p hsa-miR-4666a-3p hsa-miR-4666a-5p hsa-miR-4667-3p hsa-miR-4676-3p hsa-miR-4687-5p hsa-miR-4690-3p hsa-miR-4696 hsa-miR-4699-5p hsa-miR-4701-5p hsa-miR-4708-5p hsa-miR-4709-3p hsa-miR-4710 hsa-miR-4715-3p hsa-miR-4716-5p hsa-miR-4722-3p hsa-miR-4722-5p hsa-miR-4725-3p hsa-miR-4726-3p hsa-miR-4728-5p hsa-miR-4733-3p hsa-miR-4735-3p hsa-miR-4739 hsa-miR-4742-3p hsa-miR-4746-3p
hsa-miR-4747-5p hsa-miR-4748 hsa-miR-4753-3p hsa-miR-4755-3p hsa-miR-4755-5p hsa-miR-4756-5p hsa-miR-4763-5p hsa-miR-4768-3p hsa-miR-4768-5p hsa-miR-4769-5p hsa-miR-4770 hsa-miR-4774-5p hsa-miR-4776-3p hsa-miR-4778-3p hsa-miR-4781-3p hsa-miR-4782-3p hsa-miR-4789-5p hsa-miR-4793-3p hsa-miR-4793-5p hsa-miR-4795-3p hsa-miR-4796-3p hsa-miR-4797-3p hsa-miR-483-5p hsa-miR-484 hsa-miR-485-3p
hsa-miR-485-5p hsa-miR-486-5p hsa-miR-487a-3p hsa-miR-494-3p hsa-miR-495-3p hsa-miR-496 hsa-miR-5001-3p hsa-miR-5006-3p hsa-miR-5006-5p hsa-miR-5007-3p hsa-miR-500b-3p hsa-miR-501-5p hsa-miR-502-5p hsa-miR-504-3p hsa-miR-505-3p hsa-miR-505-5p hsa-miR-508-3p hsa-miR-508-5p hsa-miR-5087 hsa-miR-5088-3p hsa-miR-5093 hsa-miR-510-3p hsa-miR-511-3p hsa-miR-513a-3p hsa-miR-513c-3p
hsa-miR-5193 hsa-miR-5196-3p hsa-miR-5196-5p hsa-miR-519d-3p hsa-miR-520a-3p hsa-miR-520a-5p hsa-miR-520b-3p hsa-miR-520c-3p hsa-miR-520d-3p hsa-miR-520e-3p hsa-miR-520f-3p hsa-miR-520g-3p hsa-miR-520h hsa-miR-525-5p hsa-miR-526b-3p hsa-miR-539-3p hsa-miR-541-3p hsa-miR-542-3p hsa-miR-544b hsa-miR-548a-3p hsa-miR-548ae-3p hsa-miR-548ah-3p hsa-miR-548ah-5p hsa-miR-548aj-3p hsa-miR-548am-3p
hsa-miR-548aq-3p hsa-miR-548ar-3p hsa-miR-548at-5p hsa-miR-548az-3p hsa-miR-548e-3p hsa-miR-548f-3p hsa-miR-548g-3p hsa-miR-548j-3p hsa-miR-548s hsa-miR-548x-3p hsa-miR-549a-3p hsa-miR-550b-2-5p hsa-miR-558 hsa-miR-5580-3p hsa-miR-5590-3p hsa-miR-5685 hsa-miR-5688 hsa-miR-5693 hsa-miR-5698 hsa-miR-5702 hsa-miR-576-3p hsa-miR-580-3p hsa-miR-588 hsa-miR-605-3p hsa-miR-6086
hsa-miR-6088 hsa-miR-6126 hsa-miR-6127 hsa-miR-6129 hsa-miR-6130 hsa-miR-6133 hsa-miR-6134 hsa-miR-615-3p hsa-miR-616-5p hsa-miR-622 hsa-miR-623 hsa-miR-627-5p hsa-miR-636 hsa-miR-648 hsa-miR-6499-3p hsa-miR-6501-3p hsa-miR-6501-5p hsa-miR-6511a-5p hsa-miR-6512-3p hsa-miR-6513-3p hsa-miR-652-3p hsa-miR-653-3p hsa-miR-654-5p hsa-miR-657 hsa-miR-660-3p
hsa-miR-661 hsa-miR-665 hsa-miR-6715b-5p hsa-miR-6720-5p hsa-miR-6722-5p hsa-miR-6727-3p hsa-miR-6729-3p hsa-miR-6729-5p hsa-miR-6734-3p hsa-miR-6741-3p hsa-miR-6744-5p hsa-miR-6747-3p hsa-miR-6754-3p hsa-miR-6758-3p hsa-miR-6760-3p hsa-miR-6764-5p hsa-miR-6766-3p hsa-miR-6767-3p hsa-miR-6769a-5p hsa-miR-6769b-5p hsa-miR-6770-5p hsa-miR-6773-3p hsa-miR-6778-3p hsa-miR-6780b-5p hsa-miR-6783-5p
hsa-miR-6785-5p hsa-miR-6789-3p hsa-miR-6791-3p hsa-miR-6793-3p hsa-miR-6794-3p hsa-miR-6795-3p hsa-miR-6796-3p hsa-miR-6797-5p hsa-miR-6806-5p hsa-miR-6808-5p hsa-miR-6809-3p hsa-miR-6812-3p hsa-miR-6826-3p hsa-miR-6829-3p hsa-miR-6832-3p hsa-miR-6832-5p hsa-miR-6833-3p hsa-miR-6835-3p hsa-miR-6836-3p hsa-miR-6837-3p hsa-miR-6840-3p hsa-miR-6847-5p hsa-miR-6849-3p hsa-miR-6851-5p hsa-miR-6868-3p
hsa-miR-6869-5p hsa-miR-6880-5p hsa-miR-6882-5p hsa-miR-6883-5p hsa-miR-6884-5p hsa-miR-6887-3p hsa-miR-6890-3p hsa-miR-6893-5p hsa-miR-7-1-3p hsa-miR-7-2-3p hsa-miR-7107-5p hsa-miR-7151-3p hsa-miR-7160-5p hsa-miR-744-3p hsa-miR-744-5p hsa-miR-7515 hsa-miR-760 hsa-miR-766-3p hsa-miR-7703 hsa-miR-7847-3p hsa-miR-8052 hsa-miR-8055 hsa-miR-8060 hsa-miR-8062 hsa-miR-8068
hsa-miR-8071 hsa-miR-8081 hsa-miR-8082 hsa-miR-8086 hsa-miR-874-5p hsa-miR-876-5p hsa-miR-877-3p hsa-miR-892c-3p hsa-miR-92a-1-5p hsa-miR-92a-2-5p hsa-miR-92a-3p hsa-miR-92b-3p hsa-miR-93-5p hsa-miR-935 hsa-miR-936 hsa-miR-937-5p hsa-miR-939-3p hsa-miR-940 hsa-miR-96-3p hsa-miR-98-3p hsa-miR-98-5p hsa-miR-99a-5p

microRNA set: maturation of SSU-rRNA from tricistronic rRNA transcript (SSU-rRNA, 5.8S rRNA, LSU-rRNA) (GO:0000462)
